# nuclear inclusion body

Organism: Drosophila melanogaster
Source: Gene Ontology annotations
Aspect: cellular component
Evidence codes: IDA direct assay

An intranuclear focus at which aggregated proteins have been sequestered.

Genes annotated directly (1):
- Mgtor (Megator): located in, IDA PMID:15356261; IDA PMID:9152019

Identifier: GO:0042405
Parent terms: is a inclusion body; part of nucleus
